Organism: Homo sapiens
Source: Harmonizome dataset PFOCR Pathway Figure Associations 2024
Set type: pathway
Association: protein-pathway associations extracted from figures in published literature
Measurement: association by literature curation

Genes (9):
ASIP, DCT, EDN3, KIT, LEF1, MITF, PAX3, SOX10, TYRP1

Set: PMC2839281__F4
Pigmentation Pathway Evolution after Whole-Genome Duplication in Fish (Pathway Figure Optical Character Recognition, )
Study: PMC2839281
Link: https://pfocr.wikipathways.org/figures/PMC2839281__F4.html
